# potassium ion binding

Organism: Dictyostelium discoideum
Source: Gene Ontology annotations
Aspect: molecular function
Evidence codes: IEA electronic annotation

Binding to a potassium ion (K+).

Genes annotated directly (1):
- pyk (phosphoenolpyruvate kinase): enables, IEA

Identifier: GO:0030955
Synonyms: K ion binding
Parent terms: is a alkali metal ion binding
